Organism: Homo sapiens
Source: Gene Ontology annotations
Aspect: biological process
Evidence codes: IEA electronic annotation

Genes annotated directly (3):
- TCAF2 (TRPM8 channel associated factor 2): involved in, IEA
- TCAF2C (TRPM8 channel associated factor 2C): involved in, IEA
- TCAF1 (TRPM8 channel associated factor 1): involved in, IEA

Further genes annotated to more specific terms (1):
- GOPC (golgi associated PDZ and coiled-coil motif containing)

GO term: regulation of monoatomic anion transmembrane transport
Any process that modulates the frequency, rate or extent of anion transmembrane transport.
Identifier: GO:1903959
Parent terms: is a regulation of monoatomic ion transmembrane transport; is a regulation of monoatomic anion transport
Regulates: regulates monoatomic anion transmembrane transport
Child terms with annotated genes: negative regulation of anion transmembrane transport (2); positive regulation of anion transmembrane transport (1)
